perisynaptic extracellular matrix
Bos taurus, Gene Ontology annotations

The portion of the extracellular matrix that lies within the perisynaptic space.

Identifier: GO:0098966
Synonyms: extrasynaptic extracellular matrix; perisynaptic ECM
Parent terms: is a synapse-associated extracellular matrix
Child terms with annotated genes: perineuronal net (7)
Aspect: cellular component
Evidence codes: IBA biological aspect of ancestor; IEA electronic annotation

Genes annotated directly (2):
- TNC (tenascin C): is active in, IBA
- ACAN (aggrecan): is active in, IEA

Further genes annotated to more specific terms (6):
BCAN, HAPLN1, HAPLN4, NCAN, TNR, VCAN
